microRNA set: transcription initiation-coupled chromatin remodeling (GO:0045815)
Species: Homo sapiens
Database: miEAA, GO Annotations indirect mature

microRNAs (723):
hsa-let-7a-2-3p, hsa-let-7a-3p, hsa-let-7b-3p, hsa-let-7b-5p, hsa-let-7c-5p, hsa-let-7d-5p, hsa-let-7e-5p, hsa-let-7f-1-3p, hsa-let-7f-2-3p, hsa-let-7g-3p, hsa-miR-1-3p, hsa-miR-100-5p, hsa-miR-101-3p, hsa-miR-106a-3p, hsa-miR-106a-5p, hsa-miR-106b-5p, hsa-miR-10b-5p, hsa-miR-1178-5p, hsa-miR-1180-3p, hsa-miR-1180-5p, hsa-miR-1182, hsa-miR-1184, hsa-miR-1185-1-3p, hsa-miR-1185-2-3p, hsa-miR-1205,
hsa-miR-1207-5p, hsa-miR-122-5p, hsa-miR-1225-3p, hsa-miR-1227-3p, hsa-miR-1228-3p, hsa-miR-1233-5p, hsa-miR-1237-5p, hsa-miR-1238-5p, hsa-miR-124-3p, hsa-miR-1247-3p, hsa-miR-1249-5p, hsa-miR-1250-3p, hsa-miR-1252-5p, hsa-miR-1253, hsa-miR-1255a, hsa-miR-1255b-5p, hsa-miR-125a-5p, hsa-miR-125b-1-3p, hsa-miR-125b-2-3p, hsa-miR-125b-5p, hsa-miR-1260a, hsa-miR-1260b, hsa-miR-1264, hsa-miR-1266-5p, hsa-miR-127-5p,
hsa-miR-1273h-3p, hsa-miR-1273h-5p, hsa-miR-1275, hsa-miR-1277-5p, hsa-miR-128-3p, hsa-miR-1285-3p, hsa-miR-129-1-3p, hsa-miR-129-2-3p, hsa-miR-129-5p, hsa-miR-1293, hsa-miR-1294, hsa-miR-1296-3p, hsa-miR-1296-5p, hsa-miR-1297, hsa-miR-1301-3p, hsa-miR-1304-3p, hsa-miR-1305, hsa-miR-130b-5p, hsa-miR-1321, hsa-miR-134-5p, hsa-miR-1343-3p, hsa-miR-135b-3p, hsa-miR-138-2-3p, hsa-miR-139-5p, hsa-miR-140-5p,
hsa-miR-141-3p, hsa-miR-142-3p, hsa-miR-143-3p, hsa-miR-143-5p, hsa-miR-144-3p, hsa-miR-148b-3p, hsa-miR-149-3p, hsa-miR-149-5p, hsa-miR-150-3p, hsa-miR-150-5p, hsa-miR-151a-5p, hsa-miR-153-3p, hsa-miR-155-3p, hsa-miR-155-5p, hsa-miR-15a-5p, hsa-miR-16-5p, hsa-miR-17-3p, hsa-miR-17-5p, hsa-miR-181a-2-3p, hsa-miR-181a-5p, hsa-miR-181b-5p, hsa-miR-181d-5p, hsa-miR-182-5p, hsa-miR-1827, hsa-miR-183-3p,
hsa-miR-185-3p, hsa-miR-185-5p, hsa-miR-188-3p, hsa-miR-18a-3p, hsa-miR-18a-5p, hsa-miR-18b-3p, hsa-miR-1908-5p, hsa-miR-1909-3p, hsa-miR-1910-3p, hsa-miR-192-5p, hsa-miR-193a-3p, hsa-miR-193b-3p, hsa-miR-194-3p, hsa-miR-194-5p, hsa-miR-196a-3p, hsa-miR-197-3p, hsa-miR-1972, hsa-miR-1976, hsa-miR-199a-3p, hsa-miR-199b-3p, hsa-miR-19a-3p, hsa-miR-19a-5p, hsa-miR-19b-1-5p, hsa-miR-19b-2-5p, hsa-miR-19b-3p,
hsa-miR-200a-3p, hsa-miR-200b-3p, hsa-miR-200c-3p, hsa-miR-203a-3p, hsa-miR-204-3p, hsa-miR-204-5p, hsa-miR-2052, hsa-miR-2053, hsa-miR-206, hsa-miR-20a-5p, hsa-miR-20b-3p, hsa-miR-21-5p, hsa-miR-211-5p, hsa-miR-2110, hsa-miR-2114-3p, hsa-miR-2114-5p, hsa-miR-214-3p, hsa-miR-214-5p, hsa-miR-215-3p, hsa-miR-215-5p, hsa-miR-216a-3p, hsa-miR-216a-5p, hsa-miR-218-5p, hsa-miR-221-3p, hsa-miR-222-3p,
hsa-miR-223-3p, hsa-miR-23b-3p, hsa-miR-24-3p, hsa-miR-2467-3p, hsa-miR-2467-5p, hsa-miR-25-3p, hsa-miR-25-5p, hsa-miR-2681-5p, hsa-miR-26a-1-3p, hsa-miR-26a-2-3p, hsa-miR-26a-5p, hsa-miR-26b-5p, hsa-miR-27a-3p, hsa-miR-27b-3p, hsa-miR-28-3p, hsa-miR-28-5p, hsa-miR-296-3p, hsa-miR-29b-3p, hsa-miR-300, hsa-miR-302c-3p, hsa-miR-302c-5p, hsa-miR-3065-5p, hsa-miR-30a-3p, hsa-miR-30a-5p, hsa-miR-30b-3p,
hsa-miR-30b-5p, hsa-miR-30c-1-3p, hsa-miR-30c-2-3p, hsa-miR-30c-5p, hsa-miR-30d-3p, hsa-miR-30d-5p, hsa-miR-30e-3p, hsa-miR-30e-5p, hsa-miR-31-5p, hsa-miR-3118, hsa-miR-3120-5p, hsa-miR-3121-5p, hsa-miR-3127-5p, hsa-miR-3128, hsa-miR-3129-3p, hsa-miR-3129-5p, hsa-miR-3135b, hsa-miR-3136-5p, hsa-miR-3141, hsa-miR-3143, hsa-miR-3146, hsa-miR-3149, hsa-miR-3150a-3p, hsa-miR-3150b-3p, hsa-miR-3153,
hsa-miR-3156-3p, hsa-miR-3158-5p, hsa-miR-3165, hsa-miR-3166, hsa-miR-3173-3p, hsa-miR-3175, hsa-miR-3177-5p, hsa-miR-3179, hsa-miR-3184-5p, hsa-miR-3185, hsa-miR-3188, hsa-miR-3189-5p, hsa-miR-3190-3p, hsa-miR-3192-5p, hsa-miR-3197, hsa-miR-32-5p, hsa-miR-3202, hsa-miR-320a-3p, hsa-miR-320b, hsa-miR-324-3p, hsa-miR-324-5p, hsa-miR-328-5p, hsa-miR-329-3p, hsa-miR-330-3p, hsa-miR-331-3p,
hsa-miR-335-5p, hsa-miR-339-5p, hsa-miR-342-5p, hsa-miR-34a-5p, hsa-miR-3529-3p, hsa-miR-361-5p, hsa-miR-3612, hsa-miR-3613-3p, hsa-miR-3613-5p, hsa-miR-3614-5p, hsa-miR-3616-3p, hsa-miR-3618, hsa-miR-362-3p, hsa-miR-363-3p, hsa-miR-363-5p, hsa-miR-3652, hsa-miR-3657, hsa-miR-3660, hsa-miR-3661, hsa-miR-3664-3p, hsa-miR-3664-5p, hsa-miR-3667-3p, hsa-miR-367-3p, hsa-miR-3670, hsa-miR-3678-3p,
hsa-miR-3680-3p, hsa-miR-3681-3p, hsa-miR-3688-5p, hsa-miR-3689a-3p, hsa-miR-3689b-3p, hsa-miR-3689c, hsa-miR-3689d, hsa-miR-369-3p, hsa-miR-371a-5p, hsa-miR-371b-5p, hsa-miR-372-5p, hsa-miR-373-5p, hsa-miR-374a-5p, hsa-miR-374b-5p, hsa-miR-375-3p, hsa-miR-377-3p, hsa-miR-377-5p, hsa-miR-381-3p, hsa-miR-382-3p, hsa-miR-383-5p, hsa-miR-3918, hsa-miR-3926, hsa-miR-3929, hsa-miR-3941, hsa-miR-3942-3p,
hsa-miR-3975, hsa-miR-410-3p, hsa-miR-423-5p, hsa-miR-424-5p, hsa-miR-425-5p, hsa-miR-4254, hsa-miR-4257, hsa-miR-4259, hsa-miR-4261, hsa-miR-4271, hsa-miR-4276, hsa-miR-4280, hsa-miR-4284, hsa-miR-4286, hsa-miR-429, hsa-miR-4301, hsa-miR-4303, hsa-miR-4306, hsa-miR-4316, hsa-miR-4326, hsa-miR-4327, hsa-miR-4418, hsa-miR-4421, hsa-miR-4427, hsa-miR-4428,
hsa-miR-4430, hsa-miR-4433a-5p, hsa-miR-4433b-3p, hsa-miR-4433b-5p, hsa-miR-4434, hsa-miR-4435, hsa-miR-4436a, hsa-miR-4436b-3p, hsa-miR-4437, hsa-miR-4438, hsa-miR-4439, hsa-miR-4447, hsa-miR-4450, hsa-miR-4452, hsa-miR-4465, hsa-miR-4468, hsa-miR-4472, hsa-miR-4476, hsa-miR-4478, hsa-miR-448, hsa-miR-4481, hsa-miR-4483, hsa-miR-4488, hsa-miR-4490, hsa-miR-449b-3p,
hsa-miR-449c-3p, hsa-miR-450a-1-3p, hsa-miR-450a-2-3p, hsa-miR-450b-5p, hsa-miR-4510, hsa-miR-4513, hsa-miR-4516, hsa-miR-4518, hsa-miR-4523, hsa-miR-4524a-3p, hsa-miR-4524b-3p, hsa-miR-4525, hsa-miR-4526, hsa-miR-4527, hsa-miR-4530, hsa-miR-4531, hsa-miR-4533, hsa-miR-454-3p, hsa-miR-455-3p, hsa-miR-4632-5p, hsa-miR-4639-3p, hsa-miR-4640-5p, hsa-miR-4642, hsa-miR-4643, hsa-miR-4644,
hsa-miR-4649-3p, hsa-miR-4650-5p, hsa-miR-4651, hsa-miR-4652-3p, hsa-miR-4652-5p, hsa-miR-4660, hsa-miR-4665-5p, hsa-miR-4666a-3p, hsa-miR-4668-5p, hsa-miR-4669, hsa-miR-4670-3p, hsa-miR-4674, hsa-miR-4675, hsa-miR-4680-3p, hsa-miR-4682, hsa-miR-4684-3p, hsa-miR-4691-3p, hsa-miR-4695-3p, hsa-miR-4695-5p, hsa-miR-4697-3p, hsa-miR-4697-5p, hsa-miR-4698, hsa-miR-4699-3p, hsa-miR-4708-3p, hsa-miR-4713-5p,
hsa-miR-4719, hsa-miR-4723-5p, hsa-miR-4725-3p, hsa-miR-4726-5p, hsa-miR-4728-5p, hsa-miR-4731-5p, hsa-miR-4736, hsa-miR-4739, hsa-miR-4741, hsa-miR-4743-3p, hsa-miR-4745-5p, hsa-miR-4747-5p, hsa-miR-4750-3p, hsa-miR-4751, hsa-miR-4753-3p, hsa-miR-4755-5p, hsa-miR-4756-3p, hsa-miR-4756-5p, hsa-miR-4758-3p, hsa-miR-4758-5p, hsa-miR-4761-3p, hsa-miR-4763-3p, hsa-miR-4768-3p, hsa-miR-4768-5p, hsa-miR-4770,
hsa-miR-4771, hsa-miR-4772-3p, hsa-miR-4772-5p, hsa-miR-4778-5p, hsa-miR-4779, hsa-miR-4784, hsa-miR-4789-5p, hsa-miR-4795-5p, hsa-miR-4797-5p, hsa-miR-483-5p, hsa-miR-484, hsa-miR-485-3p, hsa-miR-485-5p, hsa-miR-486-3p, hsa-miR-488-3p, hsa-miR-490-3p, hsa-miR-491-5p, hsa-miR-498-5p, hsa-miR-5000-3p, hsa-miR-5003-5p, hsa-miR-5006-3p, hsa-miR-500b-3p, hsa-miR-5010-5p, hsa-miR-5011-5p, hsa-miR-503-3p,
hsa-miR-504-3p, hsa-miR-504-5p, hsa-miR-5047, hsa-miR-505-5p, hsa-miR-507, hsa-miR-5088-3p, hsa-miR-5089-5p, hsa-miR-509-3-5p, hsa-miR-509-5p, hsa-miR-511-5p, hsa-miR-513a-5p, hsa-miR-513b-3p, hsa-miR-5187-3p, hsa-miR-5189-3p, hsa-miR-518c-3p, hsa-miR-5193, hsa-miR-5196-3p, hsa-miR-5196-5p, hsa-miR-5197-5p, hsa-miR-520f-3p, hsa-miR-539-3p, hsa-miR-539-5p, hsa-miR-541-3p, hsa-miR-543, hsa-miR-548a-5p,
hsa-miR-548ab, hsa-miR-548ac, hsa-miR-548ad-5p, hsa-miR-548ae-3p, hsa-miR-548ae-5p, hsa-miR-548ah-3p, hsa-miR-548aj-3p, hsa-miR-548ak, hsa-miR-548am-3p, hsa-miR-548am-5p, hsa-miR-548an, hsa-miR-548ap-5p, hsa-miR-548aq-3p, hsa-miR-548aq-5p, hsa-miR-548ar-5p, hsa-miR-548as-5p, hsa-miR-548au-5p, hsa-miR-548av-3p, hsa-miR-548av-5p, hsa-miR-548ay-5p, hsa-miR-548b-5p, hsa-miR-548bb-3p, hsa-miR-548bb-5p, hsa-miR-548c-5p, hsa-miR-548d-3p,
hsa-miR-548d-5p, hsa-miR-548g-3p, hsa-miR-548h-3p, hsa-miR-548h-5p, hsa-miR-548i, hsa-miR-548j-3p, hsa-miR-548j-5p, hsa-miR-548k, hsa-miR-548l, hsa-miR-548o-5p, hsa-miR-548w, hsa-miR-548x-3p, hsa-miR-548y, hsa-miR-548z, hsa-miR-552-5p, hsa-miR-555, hsa-miR-557, hsa-miR-5582-5p, hsa-miR-5583-5p, hsa-miR-5587-3p, hsa-miR-5589-5p, hsa-miR-559, hsa-miR-561-5p, hsa-miR-562, hsa-miR-5681a,
hsa-miR-569, hsa-miR-5692a, hsa-miR-5692b, hsa-miR-5692c, hsa-miR-5693, hsa-miR-5694, hsa-miR-5698, hsa-miR-5699-3p, hsa-miR-5699-5p, hsa-miR-570-3p, hsa-miR-5702, hsa-miR-5703, hsa-miR-571, hsa-miR-574-3p, hsa-miR-574-5p, hsa-miR-578, hsa-miR-580-3p, hsa-miR-583, hsa-miR-589-3p, hsa-miR-595, hsa-miR-602, hsa-miR-603, hsa-miR-605-5p, hsa-miR-6077, hsa-miR-608,
hsa-miR-6085, hsa-miR-6086, hsa-miR-6088, hsa-miR-609, hsa-miR-6090, hsa-miR-612, hsa-miR-6127, hsa-miR-6129, hsa-miR-613, hsa-miR-6130, hsa-miR-6133, hsa-miR-6134, hsa-miR-615-3p, hsa-miR-616-3p, hsa-miR-616-5p, hsa-miR-619-3p, hsa-miR-619-5p, hsa-miR-622, hsa-miR-623, hsa-miR-624-3p, hsa-miR-625-5p, hsa-miR-628-5p, hsa-miR-629-3p, hsa-miR-631, hsa-miR-634,
hsa-miR-636, hsa-miR-638, hsa-miR-643, hsa-miR-6499-3p, hsa-miR-650, hsa-miR-6500-3p, hsa-miR-6503-5p, hsa-miR-6506-5p, hsa-miR-6510-5p, hsa-miR-6511a-3p, hsa-miR-6511a-5p, hsa-miR-6511b-3p, hsa-miR-6512-5p, hsa-miR-6515-5p, hsa-miR-6516-5p, hsa-miR-654-5p, hsa-miR-656-3p, hsa-miR-660-3p, hsa-miR-663a, hsa-miR-664a-3p, hsa-miR-665, hsa-miR-671-5p, hsa-miR-6716-5p, hsa-miR-6719-3p, hsa-miR-6722-3p,
hsa-miR-6730-3p, hsa-miR-6730-5p, hsa-miR-6731-5p, hsa-miR-6733-5p, hsa-miR-6734-3p, hsa-miR-6735-5p, hsa-miR-6736-3p, hsa-miR-6739-5p, hsa-miR-6743-3p, hsa-miR-6745, hsa-miR-6748-3p, hsa-miR-6748-5p, hsa-miR-6749-3p, hsa-miR-6751-5p, hsa-miR-6752-5p, hsa-miR-6755-5p, hsa-miR-6756-5p, hsa-miR-6759-3p, hsa-miR-6760-5p, hsa-miR-6762-5p, hsa-miR-6763-5p, hsa-miR-6765-5p, hsa-miR-6766-5p, hsa-miR-6769a-5p, hsa-miR-6769b-5p,
hsa-miR-6770-5p, hsa-miR-6773-3p, hsa-miR-6777-5p, hsa-miR-6778-5p, hsa-miR-6779-5p, hsa-miR-6780a-5p, hsa-miR-6780b-5p, hsa-miR-6783-3p, hsa-miR-6783-5p, hsa-miR-6785-5p, hsa-miR-6787-3p, hsa-miR-6787-5p, hsa-miR-6788-5p, hsa-miR-6794-3p, hsa-miR-6795-3p, hsa-miR-6795-5p, hsa-miR-6797-5p, hsa-miR-6803-5p, hsa-miR-6807-5p, hsa-miR-6808-5p, hsa-miR-6809-3p, hsa-miR-6810-5p, hsa-miR-6813-5p, hsa-miR-6815-5p, hsa-miR-6818-5p,
hsa-miR-6823-3p, hsa-miR-6823-5p, hsa-miR-6825-5p, hsa-miR-6826-3p, hsa-miR-6829-5p, hsa-miR-6830-3p, hsa-miR-6830-5p, hsa-miR-6832-3p, hsa-miR-6832-5p, hsa-miR-6833-3p, hsa-miR-6834-3p, hsa-miR-6835-5p, hsa-miR-6840-3p, hsa-miR-6841-5p, hsa-miR-6842-5p, hsa-miR-6845-3p, hsa-miR-6845-5p, hsa-miR-6846-5p, hsa-miR-6848-5p, hsa-miR-6850-3p, hsa-miR-6851-5p, hsa-miR-6855-3p, hsa-miR-6857-3p, hsa-miR-6857-5p, hsa-miR-6861-5p,
hsa-miR-6865-3p, hsa-miR-6865-5p, hsa-miR-6867-3p, hsa-miR-6867-5p, hsa-miR-6870-5p, hsa-miR-6871-5p, hsa-miR-6873-5p, hsa-miR-6876-5p, hsa-miR-6878-5p, hsa-miR-6879-3p, hsa-miR-6879-5p, hsa-miR-6880-5p, hsa-miR-6882-5p, hsa-miR-6883-5p, hsa-miR-6884-5p, hsa-miR-6885-3p, hsa-miR-6885-5p, hsa-miR-6887-3p, hsa-miR-6887-5p, hsa-miR-6888-3p, hsa-miR-6889-5p, hsa-miR-6890-3p, hsa-miR-6891-5p, hsa-miR-6893-5p, hsa-miR-6894-5p,
hsa-miR-6895-5p, hsa-miR-7-5p, hsa-miR-7106-5p, hsa-miR-7109-5p, hsa-miR-7110-5p, hsa-miR-7111-5p, hsa-miR-7113-3p, hsa-miR-7114-3p, hsa-miR-7150, hsa-miR-7151-3p, hsa-miR-7154-3p, hsa-miR-7159-5p, hsa-miR-7162-3p, hsa-miR-744-5p, hsa-miR-7515, hsa-miR-759, hsa-miR-765, hsa-miR-766-5p, hsa-miR-7843-5p, hsa-miR-7847-3p, hsa-miR-7851-3p, hsa-miR-7854-3p, hsa-miR-7974, hsa-miR-8054, hsa-miR-8063,
hsa-miR-8066, hsa-miR-8071, hsa-miR-8085, hsa-miR-8086, hsa-miR-8485, hsa-miR-873-5p, hsa-miR-875-3p, hsa-miR-876-3p, hsa-miR-877-3p, hsa-miR-891a-3p, hsa-miR-9-5p, hsa-miR-922, hsa-miR-92a-1-5p, hsa-miR-92a-2-5p, hsa-miR-92a-3p, hsa-miR-92b-3p, hsa-miR-93-5p, hsa-miR-937-5p, hsa-miR-940, hsa-miR-9500, hsa-miR-98-3p, hsa-miR-98-5p, hsa-miR-99a-5p
